EIF3A
Homo sapiens, Enrichr library huMAP

Set type: proteins that physically interact with the named protein or belong to its complex
Resource: http://proteincomplexes.org/

Genes (9):
EIF3C, EIF3CL, EIF3D, EIF3E, EIF3F, EIF3G, EIF3H, EIF3L, PRRC2B
